Differentiation pathway in PC12 cells
Homo sapiens, Enrichr library BioPlanet 2019

Set type: genes taking part in a curated pathway
Resource: https://tripod.nih.gov/bioplanet/

Genes (84):
ADCY9 PRRT2 VIPR1 MAP3K3 RAP1A MAP2K2 RIT1 EGR1 PLCB1 SHC3 KRAS MAPK14 PLCE1 MAPK8 SHC1 AKT3 ADCY10 ADCY2 MAP3K4 HRAS ANXA2 AKT1 PLCZ1 PRKACA PLCH1
AKT2 EPHB2 MAP3K2 ADCY5 ADCYAP1 ADCY3 MAP2K6 ELK1 MAP2K5 PLCD1 NRAS MAP2K4 NGF PRKACG RAP1B ADCY1 RAPGEF3 PLCB4 MAP2K1 SHC4 TH ATF1 ADCY8 MAP2 MAP3K1
MAP3K5 SHC2 BRAF PLCD3 EGR3 MAPK9 PLCD4 PRKACB PLCG1 FRS2 GNAQ FOS ADCY4 PLCB3 SRF MAPK10 SRC MAP2K3 PLCL2 SH2B1 PLCH2 RPS6KA3 PLCG2 ADCY7 NTRK1
PLCB2 EGR2 ADCY6 JUN EGR4 PTPN11 CREBBP RAPGEF1 PLCL1
